Organism: Homo sapiens
Source: Harmonizome dataset HMDB Metabolites of Enzymes
Set type: metabolite
Association: protein-metabolite associations by manual literature curation
Measurement: association by literature curation

Genes (42):
PLD3, PLA2G2D, PLD2, ATP10D, PLA2G5, NAPEPLD, PLA2G4B, PISD, ATP11C, PLSCR4, PLA2G10, PLA2G1B, PLSCR3, ATP8A1, PLD1, ATP10B, PLSCR5, PEBP4, ATP8A2, PLSCR1, ABHD4, ATP11B, SELENOI, ATP11A, PLSCR2,
ATP10A, PLD4, CEPT1, PLA2G3, PLA2G12B, PEBP1, PLA2G6, PLA2G2E, ATP8B4, PLTP, ATP8B3, ATP8B2, PEMT, PLA2G4A, ATP8B1, ATP9A, PLA2G2F

Gene list: PE(22:4(7Z,10Z,13Z,16Z)/20:5(5Z,8Z,11Z,14Z,17Z))
Link: http://www.hmdb.ca/metabolites/HMDB09598
